# Rapp-Hodgkin syndrome

Organism: Xenopus laevis
Source: Alliance of Genome Resources disease annotations
Evidence codes: IEA electronic annotation

An ectodermal dysplasia characterized by abnormal development of ectodermal tissues including the skin, hair, nails, teeth and sweat glands and anhidrotic ectodermal dysplasia with cleft lip/palate.

Associated genes (2):
- tp63.L (tumor protein p63 L homeolog): implicated via orthology, IEA based on TP63 (Hsa)
- tp63.S (tumor protein p63 S homeolog): implicated via orthology, IEA based on TP63 (Hsa)

Identifier: DOID:0060330
Synonyms: anhidrotic ectodermal dysplasia with cleft lip/palate; ectodermal dysplasia, Rapp-Hodgkin type; ectodermal dysplasia syndrome, Rapp-Hodgkin type; RHS
Parent terms: is a autosomal dominant disease; is a ectodermal dysplasia; is a syndrome; is a cleft palate; is a cleft lip
